beta-Glycerophosphoric acid
Homo sapiens, DSigDB

Evidence: text mining of abstracts

Genes named with it (3):
- RUNX2 (RUNX family transcription factor 2): PMID 20464482, 19751101, 24169030, 24922770, 22514603
- CEACAM1 (CEA cell adhesion molecule 1): PMID 21972050, 20647695, 23312504, 23415114, 19782780
- CXXC1 (CXXC finger protein 1): PMID 20170955, 19751101, 20647695, 20802507, 20565769, 20565769
